# diadenosine pentaphosphate catabolic process (GO:1901907)

Organism: Homo sapiens
Source: miEAA, GO Annotations indirect mature

microRNAs (202):
hsa-miR-122-5p, hsa-miR-6788-5p, hsa-miR-136-5p, hsa-miR-8055, hsa-miR-5089-5p, hsa-miR-6809-3p, hsa-miR-203b-3p, hsa-miR-339-5p, hsa-miR-6499-3p, hsa-miR-1253, hsa-miR-6828-3p, hsa-miR-3185, hsa-miR-7114-3p, hsa-miR-1279, hsa-miR-9-3p, hsa-miR-548c-3p, hsa-miR-520e-3p, hsa-miR-302d-3p, hsa-miR-1180-5p, hsa-miR-557, hsa-miR-8073, hsa-miR-20a-5p, hsa-miR-548e-5p, hsa-miR-550b-3p, hsa-miR-6501-5p,
hsa-miR-633, hsa-miR-1179, hsa-miR-6778-5p, hsa-miR-3941, hsa-miR-361-3p, hsa-miR-8485, hsa-miR-744-3p, hsa-miR-106a-5p, hsa-miR-4708-5p, hsa-miR-34c-5p, hsa-miR-16-5p, hsa-miR-6878-3p, hsa-miR-31-5p, hsa-miR-3155b, hsa-miR-6832-5p, hsa-miR-4282, hsa-miR-526b-3p, hsa-miR-6744-3p, hsa-miR-6505-3p, hsa-miR-7703, hsa-miR-603, hsa-miR-7705, hsa-miR-302a-3p, hsa-miR-338-5p, hsa-miR-221-5p,
hsa-miR-593-3p, hsa-miR-526b-5p, hsa-miR-6731-5p, hsa-miR-4753-3p, hsa-miR-5007-3p, hsa-miR-5693, hsa-miR-4325, hsa-miR-4524a-3p, hsa-miR-1224-3p, hsa-miR-200c-5p, hsa-miR-302b-3p, hsa-miR-4639-3p, hsa-miR-211-5p, hsa-miR-6769b-5p, hsa-miR-4653-3p, hsa-miR-192-5p, hsa-miR-4755-5p, hsa-miR-4786-5p, hsa-miR-1233-5p, hsa-miR-6833-3p, hsa-miR-6879-5p, hsa-miR-186-3p, hsa-miR-6890-5p, hsa-miR-9500, hsa-miR-6871-5p,
hsa-miR-550a-3p, hsa-miR-4456, hsa-let-7f-5p, hsa-miR-4659a-3p, hsa-miR-10b-5p, hsa-miR-520h, hsa-miR-520c-3p, hsa-miR-6805-3p, hsa-miR-449a, hsa-miR-371b-5p, hsa-miR-373-5p, hsa-miR-4632-5p, hsa-miR-373-3p, hsa-miR-6728-3p, hsa-miR-6769a-5p, hsa-miR-153-5p, hsa-miR-30c-1-3p, hsa-miR-4291, hsa-miR-3938, hsa-miR-484, hsa-miR-507, hsa-miR-150-5p, hsa-miR-6734-3p, hsa-miR-3664-5p, hsa-miR-8085,
hsa-miR-302c-3p, hsa-miR-7158-3p, hsa-miR-654-5p, hsa-miR-4312, hsa-miR-512-3p, hsa-miR-504-3p, hsa-miR-4659b-3p, hsa-miR-6895-3p, hsa-miR-4757-5p, hsa-miR-6778-3p, hsa-miR-367-5p, hsa-miR-362-3p, hsa-miR-541-3p, hsa-miR-372-5p, hsa-miR-6878-5p, hsa-miR-106b-5p, hsa-miR-3652, hsa-miR-8082, hsa-miR-6794-3p, hsa-miR-1267, hsa-miR-215-5p, hsa-miR-493-5p, hsa-miR-514a-5p, hsa-miR-767-3p, hsa-miR-329-3p,
hsa-miR-4770, hsa-miR-4684-5p, hsa-miR-204-5p, hsa-miR-4310, hsa-let-7a-5p, hsa-miR-30c-2-3p, hsa-miR-100-3p, hsa-miR-17-5p, hsa-miR-371a-5p, hsa-miR-4768-5p, hsa-miR-4421, hsa-miR-143-5p, hsa-miR-6855-5p, hsa-miR-3155a, hsa-miR-4423-5p, hsa-miR-4699-5p, hsa-miR-7973, hsa-miR-30c-5p, hsa-miR-3170, hsa-miR-520g-3p, hsa-miR-500b-3p, hsa-miR-6735-5p, hsa-miR-3622b-5p, hsa-miR-212-5p, hsa-miR-5698,
hsa-miR-5006-3p, hsa-miR-93-5p, hsa-miR-520d-3p, hsa-miR-5190, hsa-miR-34a-5p, hsa-miR-143-3p, hsa-miR-4534, hsa-miR-372-3p, hsa-miR-4430, hsa-miR-1295b-5p, hsa-miR-7843-5p, hsa-miR-6514-5p, hsa-miR-5587-5p, hsa-miR-766-3p, hsa-miR-6818-3p, hsa-miR-519d-3p, hsa-miR-4436b-3p, hsa-miR-1912-3p, hsa-miR-520a-3p, hsa-miR-623, hsa-miR-302a-5p, hsa-miR-3922-3p, hsa-miR-6832-3p, hsa-miR-6513-3p, hsa-miR-197-3p,
hsa-miR-92a-2-5p, hsa-miR-3176, hsa-miR-20b-5p, hsa-miR-6747-3p, hsa-miR-520b-3p, hsa-miR-8060, hsa-miR-7106-3p, hsa-miR-617, hsa-miR-6732-3p, hsa-miR-6088, hsa-miR-5699-3p, hsa-miR-7157-5p, hsa-miR-6875-3p, hsa-miR-3616-3p, hsa-miR-10a-5p, hsa-miR-302e, hsa-miR-6758-3p, hsa-miR-6835-3p, hsa-miR-449b-5p, hsa-miR-4797-5p, hsa-miR-4714-5p, hsa-miR-6801-5p, hsa-miR-129-5p, hsa-miR-3135b, hsa-miR-6873-5p,
hsa-miR-4422, hsa-miR-616-5p
